GO0050431 transforming growth factor beta binding
Rattus norvegicus, miEAA, miRWalk GO mature

microRNAs (7):
rno-miR-130a-3p, rno-miR-290, rno-miR-30a-5p, rno-miR-30b-5p, rno-miR-30c-5p, rno-miR-30e-5p, rno-miR-382-5p
